positive regulation of oxidative stress-induced cell death
Homo sapiens, Harmonizome dataset GO Biological Process Annotations

Any process that activates or increases the frequency, rate or extent of oxidative stress-induced cell death. (Gene Ontology, GO_1903209)

Link: http://amigo.geneontology.org/amigo/term/GO:1903209
Set type: biological process
Association: gene-biological process associations from curated gene annotations
Measurement: association by literature curation

Genes (8):
- FBXW7 (F-box and WD repeat domain containing 7)
- HDAC6 (histone deacetylase 6)
- MCL1 (MCL1 apoptosis regulator, BCL2 family member)
- MMP3 (matrix metallopeptidase 3)
- NOX1 (NADPH oxidase 1)
- PRKN (parkin RBR E3 ubiquitin protein ligase)
- SFPQ (splicing factor proline and glutamine rich)
- SOD1 (superoxide dismutase 1)
